5'-nucleotidase activity
Schizosaccharomyces pombe, Gene Ontology annotations

Catalysis of the reaction: a nucleoside 5'-phosphate + H2O = a nucleoside + phosphate.

Identifier: GO:0008253
Synonyms: 5' nucleotidase activity
Parent terms: is a nucleotidase activity
Child terms with annotated genes: 5'-deoxynucleotidase activity (1)
Aspect: molecular function
Evidence codes: EXP inferred from experiment; IBA biological aspect of ancestor; IDA direct assay; IEA electronic annotation; ISO sequence orthology

Genes annotated directly (7):
- hdd1 (metal-dependent HD domain-containing phosphohydrolase): enables, IEA
- SPOM_SPBPB2B2.06C (phosphoprotein phosphatase): enables, EXP (happens during cellular response to phosphate starvation; occurs in extracellular region) PMID:39660919; IEA
- SPOM_SPAC24B11.05 (pyrimidine 5'-nucleotidase): enables, IDA PMID:41744897
- SPOM_SPAC17G6.03 (phosphoprotein phosphatase): enables, ISO
- SPOM_SPAC1039.02 (phosphoprotein phosphatase): enables, EXP (happens during cellular response to phosphate starvation; occurs in extracellular region) PMID:39660919; IEA
- isn1 (IMP 5'-nucleotidase): enables, IEA; IBA
- exo2 (exonuclease II Exo2): enables, ISO
